# chemical compound accumulation: absent (cardiolipin)

Organism: Candida albicans SC5314
Source: Candida Genome Database phenotype annotations

Genes whose perturbation gives this phenotype (4):
- MDM12: null, homozygous diploid, classical genetics PMID:27303738
- MDM10 (Mdm10p): null, homozygous diploid, classical genetics PMID:27303738
- MDM34 (ERMES complex subunit): null, homozygous diploid, classical genetics PMID:27303738
- MMM1: null, homozygous diploid, classical genetics PMID:27303738

Parent terms: is a chemical compound accumulation: absent
